Set: ERCC4
Organism: Homo sapiens
Source: Harmonizome dataset MSigDB Cancer Gene Co-expression Modules
Set type: co-expressed gene
Association: gene-gene associations by co-expression of genes across collections of microarray samples
Measurement: gene expression by microarray or RNA-seq
excision repair cross-complementation group 4. The protein encoded by this gene forms a complex with ERCC1 and is involved in the 5' incision made during nucleotide excision repair. This complex is a structure specific DNA repair endonuclease that interacts with EME1. Defects in this gene are a cause of xeroderma pigmentosum complementation group F (XP-F), or xeroderma pigmentosum VI (XP6).[provided by RefSeq, Mar 2009] (NCBI Entrez Gene Database, 2072)
Link: http://www.broadinstitute.org/gsea/msigdb/cards/MORF_ERCC4

Genes (349):
ABCB1, ABCB10, ABCB9, ABCC8, ABO, ACKR1, ADAM20, ADAMTSL3, ADCY3, ADCYAP1, AFF2, AMMECR1, AMOT, AOC4P, APOBEC1, AQP7, ARL3, ASB4, ATF2, ATP6V0A2, ATP8B1, ATXN3, BCL2L11, BMP10, BNIP1,
BRCA1, BRD4, C1orf216, CACNA1C, CACNA2D1, CACNB1, CADM4, CALN1, CAMK4, CASP10, CCL16, CCR3, CCR9, CD8A, CD8B, CDC73, CDH4, CDYL, CEACAM4, CELA2B, CEP162, CFH, CHIC1, CHRNB4, CLCN3,
CMKLR2, COL14A1, COL19A1, COL4A4, COL8A1, COLGALT2, COQ7, COX6A2, CPB2, CPEB3, CRHR1, CSN3, CSPG4, CTRL, CXCL5, CYP11A1, CYP2C19, CYP2D6, CYP2E1, CYP4F2, DBT, DGCR5, DKFZP434C153, DMD, DNAJC16,
DOCK1, DRC3, DRD1, EDIL3, ELAVL2, EN2, ENTPD3, EPHB2, ERC1, ERCC4, ETV3, EXOC4, EXOC6B, F2RL3, FAM153B, FANCC, FAS, FBXL4, FEV, FGF18, FGF2, FIG4, FLJ16124, FNTB, FOSL1,
FPR2, FRY, FSHR, FUT1, FZD5, GABRA1, GABRB2, GCA, GCM1, GJB5, GLE1, GLRA3, GNG4, GNPAT, GPLD1, GPR15, GPR171, GPR18, GPR19, GRIK1, GRIK5, GTSE1, GUCY2F, H3C6, HABP4,
HCRTR2, HMGA2, HNF1A, HOXC11, HOXD4, HSD3B2, HTR1E, HTR3A, IFNA1, IFNA10, IFNA14, IFNA21, IFNA8, IFT27, IGH, IGKV7-3, IL11RA, IL13, IL16, IPO9, IQCK, IRS2, ISL1, ITGBL1, ITIH1,
ITIH3, IVL, JADE3, JRKL, KCNA5, KCNA6, KCNJ6, KDR, KLRC4, KNG1, KRR1, KRT2, KRT33A, KRT34, KRT86, LECT2, LGI1, LILRA1, LORICRIN, LPGAT1, LTBP4, LY9, LYST, MAGEA8, MAGEA9,
MAGEC1, MAGI1, MAP2, MAP2K7, MAP3K1, MAPT, MC5R, MDM2, MEOX2, MFN1, MINDY2, MLLT10, MON2, MPP2, MPZL1, MSH3, MSL3, MUC8, MYL3, MYT1, NDP, NDUFA1, NEB, NF1, NFAT5,
NHEJ1, NMT2, NOS2, NOTCH4, NOVA1, NPAS2, NPFF, NR0B2, NR1I2, NR2F1, NR3C2, NRF1, NRP2, NRTN, NRXN1, NTNG2, NXPE3, OCM, OPLAH, OPRL1, OR10H3, OR2B6, OSBP, P2RY10, PAPPA2,
PART1, PAX6, PAX7, PAX9, PAXIP1, PCDHGB7, PCM1, PDCD1, PDE4A, PDE4D, PDE4DIP, PDE6A, PDPN, PGM3, PHF10, PHLDB1, PHOX2B, PIK3C2A, PIK3CB, PKP1, PLA2R1, PLEKHB1, PLPPR4, POFUT2, POLR1HASP,
POLR2K, POU6F1, POU6F2, PPM1E, PPP1R12B, PPP1R1A, PPP2R5B, PRIM2, PRKCA, PSG1, PSG7, PTPN20, PTPRB, PTPRU, PVR, R3HCC1L, RAD51D, RB1CC1, RGS7, RORB, RPS6KA5, RREB1, RUFY3, RUNX2, RXRG,
RYR3, S100A5, SCAMP1, SCN7A, SERPINA4, SGCD, SGPL1, SIM2, SIX6, SLC14A2, SLC15A1, SLC16A5, SLC17A2, SLC17A3, SLC18A1, SLC22A6, SLC26A4, SLC2A4, SLC30A3, SLC33A1, SLC46A3, SLC4A3, SLC4A8, SLC6A2, SMARCD1,
SPA17, SPAG11B, SPATA2, SPRR2C, SRPK3, ST8SIA1, STAC, STARD5, SULT2B1, SULT4A1, SUPT3H, SURF2, SYNJ2, SYT5, TAF1, TANC2, TBC1D22A, TBX19, TBXT, TENM4, TFDP2, TIE1, TMEM106A, TMEM26, TPD52,
TRIM24, TRIO, TSPAN2, TSSK2, TTTY1, ULK2, UPK1A, USP46, VKORC1, VSTM4, WBP4, ZBTB14, ZBTB40, ZNF133, ZNF134, ZNF141, ZNF157, ZNF200, ZNF202, ZNF266, ZNF33B, ZNF500, ZP2, ZSCAN26
